Gene list: vacuolar membrane
Species: Homo sapiens
Database: Harmonizome dataset GO Cellular Component Annotations 2023
Description: The lipid bilayer surrounding the vacuole and separating its contents from the cytoplasm of the cell. (Gene Ontology, GO_0005774)
Link: http://amigo.geneontology.org/amigo/term/GO:0005774
Set type: cellular component
Association: gene-cellular component associations from curated gene annotations
Measurement: association by literature curation

Genes (60):
- JMY (junction mediating and regulatory protein, p53 cofactor)
- RUBCNL (rubicon like autophagy enhancer)
- GABARAPL2 (GABA type A receptor associated protein like 2)
- ATG9A (autophagy related 9A)
- CHMP4C (charged multivesicular body protein 4C)
- SLC36A4 (solute carrier family 36 member 4)
- VMP1 (vacuole membrane protein 1)
- MAP1LC3B2 (microtubule associated protein 1 light chain 3 beta 2)
- WDFY3 (WD repeat and FYVE domain containing 3)
- WDR24 (WD repeat domain 24)
- CHMP1B (charged multivesicular body protein 1B)
- CHMP4A (charged multivesicular body protein 4A)
- ABCB6 (ATP binding cassette subfamily B member 6 (LAN blood group))
- ATP6V0D1 (ATPase H+ transporting V0 subunit d1)
- ATP6V1F (ATPase H+ transporting V1 subunit F)
- CHMP3 (charged multivesicular body protein 3)
- CHMP6 (charged multivesicular body protein 6)
- SLC36A2 (solute carrier family 36 member 2)
- ATG16L2 (autophagy related 16 like 2)
- MAP1LC3C (microtubule associated protein 1 light chain 3 gamma)
- SLC36A1 (solute carrier family 36 member 1)
- VMA22 (vacuolar ATPase assembly factor VMA22)
- GABARAP (GABA type A receptor-associated protein)
- ULK1 (unc-51 like autophagy activating kinase 1)
- MAP1LC3B (microtubule associated protein 1 light chain 3 beta)
- GABARAPL3 (GABA type A receptor associated protein like 3 (pseudogene))
- CHMP2B (charged multivesicular body protein 2B)
- ATP6V0A2 (ATPase H+ transporting V0 subunit a2)
- ATP6V0A1 (ATPase H+ transporting V0 subunit a1)
- ATP6V1G2 (ATPase H+ transporting V1 subunit G2)
- MAP1LC3A (microtubule associated protein 1 light chain 3 alpha)
- ATP6V0A4 (ATPase H+ transporting V0 subunit a4)
- TEX264 (testis expressed 264, ER-phagy receptor)
- STX17 (syntaxin 17)
- WDR81 (WD repeat domain 81)
- VPS4A (vacuolar protein sorting 4 homolog A)
- SH3GLB1 (SH3 domain containing GRB2 like, endophilin B1)
- GABARAPL1 (GABA type A receptor associated protein like 1)
- SLC36A3 (solute carrier family 36 member 3)
- WDR59 (WD repeat domain 59)
- ATG16L1 (autophagy related 16 like 1)
- VMA12 (vacuolar ATPase assembly factor VMA12)
- ATP6V1G3 (ATPase H+ transporting V1 subunit G3)
- ATP6V1G1 (ATPase H+ transporting V1 subunit G1)
- CHMP1A (charged multivesicular body protein 1A)
- CHMP2A (charged multivesicular body protein 2A)
- VAC14 (VAC14 component of PIKFYVE complex)
- UVRAG (UV radiation resistance associated)
- ENTPD4 (ectonucleoside triphosphate diphosphohydrolase 4)
- NPRL2 (NPR2 like, GATOR1 complex subunit)
- PRKD1 (protein kinase D1)
- ATP6V1B1 (ATPase H+ transporting V1 subunit B1)
- TCIRG1 (T cell immune regulator 1, ATPase H+ transporting V0 subunit a3)
- CHMP5 (charged multivesicular body protein 5)
- ATP6V0D2 (ATPase H+ transporting V0 subunit d2)
- ATP6AP2 (ATPase H+ transporting accessory protein 2)
- IRGM (immunity related GTPase M)
- CHMP7 (charged multivesicular body protein 7)
- TECPR1 (tectonin beta-propeller repeat containing 1)
- WIPI1 (WD repeat domain, phosphoinositide interacting 1)
